sec62
Homo sapiens, Harmonizome dataset GeneRIF Biological Term Annotations

SEC62 homolog (S. cerevisiae). The Sec61 complex is the central component of the protein translocation apparatus of the endoplasmic reticulum (ER) membrane. The protein encoded by this gene and SEC63 protein are found to be associated with ribosome-free SEC61 complex. It is speculated that Sec61-Sec62-Sec63 may perform post-translational protein translocation into the ER. The Sec61-Sec62-Sec63 complex might also perform the backward transport of ER proteins that are subject to the ubiquitin-proteasome-dependent degradation pathway. The encoded protein is an integral membrane protein located in the rough ER. [provided by RefSeq, Jul 2008] (NCBI Entrez Gene Database, 7095)

Set type: biological term
Association: gene-biological term associations from literature-supported statements describing functions of genes
Measurement: association by literature curation

Genes (4):
CCNB1 CSNK2A1 SEC62 SEC63
